GO term: regulation of engulfment of apoptotic cell
Species: Canis lupus familiaris
Database: Gene Ontology annotations
Description: Any process that modulates the frequency, rate or extent of engulfment of apoptotic cell.
Identifier: GO:1901074
Synonyms: regulation of engulfment of apoptotic cell corpse; regulation of engulfment of cell corpse
Parent terms: is a regulation of phagocytosis, engulfment
Regulates: regulates engulfment of apoptotic cell
Aspect: biological process
Evidence codes: IEA electronic annotation

Genes annotated directly (1):
- ALOX15 (arachidonate 15-lipoxygenase): involved in, IEA
